# autosomal dominant progressive external ophthalmoplegia with mitochondrial DNA deletions 4

Organism: Caenorhabditis elegans
Source: Alliance of Genome Resources disease annotations
Evidence codes: IEA electronic annotation

A chronic progressive external ophthalmoplegia that has material basis in heterozygous mutation in the POLG2 gene on chromosome 17q23.3.

Associated genes (2):
- polg-1 (DNA-directed DNA polymerase): implicated via orthology, IEA based on PolG1 (Dme)
- twnk-1 (SF4 helicase domain-containing protein): implicated via orthology, IEA based on mtDNA-helicase (Dme)

Identifier: DOID:0111525
Synonyms: PEOA4; progressive external ophthalmoplegia, autosomal dominant 4
Parent terms: is a autosomal dominant disease; is a chronic progressive external ophthalmoplegia
